# chemical compound accumulation: decreased (8-hydroxyoctanoic acid)

Organism: Saccharomyces cerevisiae S288C
Source: Saccharomyces Genome Database phenotype annotations

Genes whose perturbation gives this phenotype (2):
- FAA2 (medium-chain fatty acid-CoA ligase FAA2): null, classical genetics, Increased degradation of 8-hydroxyoctanoic acid by 50% PMID:31867212
- POX1 (acyl-CoA oxidase): null, classical genetics, Increased degradation of 8-hydroxyoctanoic acid by 50% PMID:31867212

Parent terms: is a chemical compound accumulation: decreased
